MCTP2 (Homo sapiens): relations recorded in MSigDB transcription factor motif sets

MCTP2 has its expression controlled by CRX; FOXA1; FOXO4; NFIL3; PITX2; TFAP4; ZHX2.